Gene list: MP_RETINA_PIGMENT_EPITHELIUM_HYPERPLASIA
Species: Mus musculus
Database: MSigDB 2026.2.Mm, Mammalian Phenotype Ontology
Description: increase in the number of normal cells in normal arrangement in the retinal pigment epithelium, typically resulting in increased size
Exact source: MP:0005549

Members (5):
Tmem135 Arhgap35 Otx2 Dapl1 Mdm1
